Organism: Homo sapiens
Source: MSigDB 2026.2.Hs, WikiPathways

Members (15):
FXN, NFS1, NARF, FDXR, LYRM4, CIAO2B, ISCU, HSPA9, FDX1, NFU1, HSCB, ABCB7, NUBP2, NUBP1, GLRX5

Set: WP_IRON_SULFUR_CLUSTER_BIOGENESIS
Iron sulfur cluster biogenesis
Exact source: WP5152
